Organism: Homo sapiens
Source: ChEA3 tissue library, hematopoietic
Content: genes co-expressed with the factor in samples of this tissue

Co-expressed genes (300):
WIF1, RHEBP3, RP11-161N3.3, RPL6P2, RP11-116K4.1, L3MBTL4, CTD-2553L13.7, RP11-290P14.2, RP11-76H14.5, PER3, CTC-280C13.1, AMIGO1, ARL6, UBE2Q2P10, HIGD1AP9, AC013429.5, ATP5MGP7, ACVR1C, AL008723.1, TBATA, RPL13AP2, C5, HSD3BP3, RP11-611L7.2, DCAF8L2,
RFPL1, RP11-25P11.2, KCNIP2, SGK3, DIP2B, ZNF469, DAP3P1, ERCC4, PLSCR4, PEX5L, OR3A3, TMEM268, FKBP1AP3, NME9, CTB-161M19.1, AC069257.6, UACA, TRAF5, MCOLN3, SAMD12, FTOP1, RPL36P20, TCEAL2, RP11-613C6.4, AC092646.1,
AC092835.2, RP11-479F13.1, RBP5, ITPKC, RP1-89D4.1, LEKR1, CYP4F35P, HMGB1P7, PROM1, ULK4, PCDH9, ST13P10, CHRM3, RP1-102E24.9, EXOC2, ATP6V1B1, WDR93, RP11-231N9.1, FSBP, RPL12P17, AC016582.2, UBE2Q2P4Y, UBE2Q2P5Y, PRXL2A, NF1P12,
RAPGEF2, CLOCK, FAM90A12, AC009961.5, HIGD1AP16, CD34, LAG3, EGR1, WASHC2FP, SRPX2, PDZRN4, CASP7, BBIP1, LRRC70, ENOX1, ETNK2, MED12L, AC024937.6, TCF23, FAT4, RP3-468K18.6, SPAAR, SLC5A1, GIMAP5, RPL31P61,
CD164, IGF1R, OR3A1, LRRC19, TARBP1, DOCK10, SUMO2P6, AC069063.1, EPGN, ZNF528, LYRM2, XPO5, FAM171B, TMEM50B, RP11-82H13.2, RP11-644F5.10, GDAP1, ADGRG6, UTS2, GSTM3P2, AC002075.4, RPL21P135, RP11-409K15.1, RP11-175B9.3, PGM2L1,
ARHGEF6, ANO5, NPHP3, TSPYL1, HIGD1AP1, PROS1, RP11-696L21.2, CLCA4, SDCBP2, HOXA3, TAF4B, MICE, SNX13, ZNF849P, TM4SF19, PPP1CB, GCNT1P3, ZNF462, RP11-182N22.7, EEF1A1P22, RP11-566F5.1, RPL12P8, AC016292.3, SNX18P13, RP11-863K10.4,
POU2F1, ERCC5, CTD-2008P7.6, RP5-882O7.4, RP11-582E3.5, RPL30P4, RP11-115A14.1, INSIG2, PROCR, TNNT2, CHML, AC074141.3, TXNP2, TRAPPC8, CD69, RTN3P1, RP4-791C19.1, AC010468.1, ARL14EPL, TPTEP1, LIMCH1, EEF1A1P14, RP11-673D15.8, KRT8P32, GABRA1,
GNAQP1, PLPBP, CYP2J2, NPPA, RPL21P1, MYCT1, ARL13A, SLC38A4, BEX1, ACACB, CTD-2290C23.1, TAS2R43, PCDH15, ZNF300, RSU1P2, RGL3, TRMT10B, DPYD, EEF1A1P11, TRIM9, SIAH3, RPA2P2, RPL7P9, IDS, LRBA,
COL4A3, BTBD19, NCAPGP1, CTD-2583A14.9, RP11-407P2.1, IQCH, NDUFA10, COPS6, ZNF876P, TCAF2P1, CYP2AB1P, ALDH1A1, ARHGAP5, RPA2P3, C12orf71, NKAIN2, COX7A1, RP11-229M1.2, SULT2A1, RPL34P18, RP11-699A7.1, BNIP3P42, SLC30A2, CTD-2192J16.15, EMCN,
ZNF658, PGM5, POPDC1, SC22CB-1E7.1, RP1-190J20.2, MLLT3, RP11-157L3.9, USHBP1, RPS3AP5, RP3-354N19.3, RADIL, RARS1P1, RPS3AP26, TRIM24, RAB14, RP11-834C11.7, HYDIN2, MYH7B, AC073465.3, ZNHIT6, ADH4, RP11-63K6.4, CT476828.11, CT476828.22, FGF16,
SAA2, RP11-548K12.8, LIN7B, TM2D1, MTCO3P46, NMNAT1, GALNT7, MECOM, PREX2, RPL21P11, SWT1, LRTM2, PLA2G4C, ESR1, LAMTOR5P1, TBC1D12, BEX2, RPL7P23, RPL23AP91, FPGT-TNNI3K, RP11-732A19.1, PCLO, RPL21P8, ELOCP5, RP13-228J13.10,
RP11-34H11.3, C7orf57, RP13-650G11.1, RCC2P2, TESPA1, AC009947.2, RP11-105L10.1, BACH1, RPL21P71, TSPY21P, RP11-17E15.1, AC005042.1, AC006499.9, AC007322.5, AC008622.1, AC008641.1, AC011380.1, AC012363.1, AC016734.1, AC018902.1, AC022210.1, AC026449.1, AC055866.1, AC069499.1, AC073130.2

Transcription factor: HLF (HLF transcription factor, PAR bZIP family member)
